Organism: Mus musculus
Source: Enrichr library Allen Brain Atlas
Set type: genes expressed above or below the brain average in a brain structure
Resource: http://www.brain-map.org/

Up-regulated or higher (301):
A2m, Aass, Abcd3, Ablim1, Acot2, Acsbg1, Adgrg6, Aff1, Akt2, Alpk2, Als2, Ano6, Dao, Aph1b, Appl2, Aqp4, Arap1, Arhgap31, Arhgap5, Arhgef37, Asph, Astn2, Atp2a3, Atxn7l1, B3galnt2,
B3gnt5, Bcar1, Btg1, C11ORF70, C1ORF21, C2ORF54, C3ORF58, Calhm2, Card6, Casq2, Catsper1, Cbln1, Cbln3, Ccdc116, Ccdc17, Ccdc28b, Ccl1, CCL3L3, Cdc42ep4, Cdh15, Cdh22, Cep295nl, Cep72, Cep76, Chd7,
Chml, Chn2, Chst8, Cnksr3, Col18a1, Corin, Coro2b, Coxfa4l2, Creg1, Crtam, Cthrc1, Cxcl14, Cxcr1, Cyth3, Dcaf6, Dck, Cr2, Dgkd, Dipk1c, Dkk4, Dnajc3, Dnali1, Dnhd1, Dusp10, Dusp5,
Dyrk2, Dytn, Ebf1, Ebf2, Efhb, En2, Erc1, Exph5, Fam107a, Fam107b, Fam117a, Fam78b, Far2, Fem1c, Fgd3, Fgf7, Fnip2, Foxk2, Foxp4, Fshr, G6pdx, Galnt13, Gdf10, Gdpd1, Gen1,
Git2, Gjd4, Gli1, Gm2a, Gna13, Gng13, Gpc6, Gpr180, Gpr37l1, Gpr55, Gpr63, Gprc5c, Gria4, Grid2, Grin2c, Grm1, Grm4, Hbegf, Heatr5a, Helt, Hepacam, Hes3, Hif3a, Hipk2, Hk2,
Homer3, Hopx, Hsd11b1, Htr1b, Hunk, Dap, Icmt, Il16, Il7, Ints11, Itga3, Itgb1bp1, Itpripl2, Kcnip1, Kcnk1, Kcnt1, Kdm2b, KIAA1377, Kit, Kitl, Krt27, Lats2, Lcat, Lfng, Lgi4,
Lgr4, Lhpp, Lhx1, Lingo3, LOC100507656, Lrch1, Lrig1, Lrp8, Ltbp2, Manba, Map3k14, Mcc, Metrn, Mis18bp1, Mmp24, Mpeg1, Mpzl1, Mrpl9, Msi1, Mtus1, Mybpc1, Myorg, Mzf1, Nat8b-ps, Nek2,
Neu4, Neurod1, Nexn, Nkain4, Noxo1, Npas3, Nr1h4, Nrg3, Ntn1, Nwd1, Odf2, Ogg1, Opn3, Or10c1, Or52i2, Palld, Pappa2, Paqr6, Parp4, Pax6, Pbk, Pcbp4, Pcdhac1, Pcdhga2, PCDHGB3,
Pcdhgc3, Pcp2, Pcsk6, Pdcl, Pde5a, Pdilt, Pdp2, Pepd, Pex13, Phc2, Pitpnm1, Pkd2l2, Pkp3, Plekhg2, Plxdc1, Pogk, Polr3k, Prag1, Prdm16, Prex2, Prkg1, Prss57, Psd2, Ptch1, Ptpn13,
Ptpn22, Ptprm, Ptprr, Ptprz1, Qrsl1, Rab34, Rab43, Rag2, Rarres2, Rasef, Rdh11, Reln, Rfx4, Rhoc, Rnf19b, Rnh1, Ro60, Rora, Rps6ka1, Rps6ka5, S1pr1, Sec31b, Sema3f, Setd4, Slain2,
Slc1a6, Slc20a2, Slc22a4, Slc25a18, Slc35c1, Slc35d1, Slc41a3, Slc46a1, Slc4a4, Slc9a3, SLCO1B3, Slfnl1, Smad5, Smox, Snrk, Sox9, Spry3, Stk17b, Strn3, Svil, Syne1, Tacr2, Tex261, Tfcp2l1, Them4,
Timp4, Tjp2, Tmem204, Tmem41a, Tmem47, Tmem64, Tnc, Tril, Trpc3, Tspan11, Tst, Ttll10, Ttll5, Uap1l1, Ucp1, Vim, Wfdc1, Wfdc5, Wiz, Wnt3, Zbtb46, Zdhhc14, Zic1, Zic2, Zkscan14,
ZNF799

Down-regulated or lower (300):
Cacna1b, Riok2, Sult4a1, Olfm2, Thoc3, Cox7a2l, Efhd2, Eipr1, Rpl35a, Osbpl5, Psma7, Syn1, Bckdk, Pfn2, Phf23, Phka2, Lta4h, Ap2m1, Mgat1, Dnajc21, Insyn2a, Dusp26, Ltb4r1, Sgk2, Gng2,
C8ORF37, Ppia, AW554918, Fam110a, Ddi2, Hsd17b13, Ace, Dhx30, Csk, Necab2, Rbm19, Bag2, Myl6b, Tmem176a, Myh4, Ugp2, Vps37c, Ppfia3, Enah, Tkt, Phf12, Pak3, Coro2a, Map3k11, Chchd6,
Smc5, Tipin, Rps28, Ppm1e, Slc7a4, Kcnt2, MS4A6A, Fads3, Rpl13a, Thap4, Trpc5, Ccdc28a, Arpc1a, Tceal9, Ecel1, Fdft1, Psmd4, Leprot, Skp1, Gabrg3, Cryz, Cdrt4, Lrrc55, Ermap, Cstf2,
C1ORF35, Mcrip2, Nudt15, Rps15, Slf1, Iscu, Sirt3, Armc6, Gpc1, Tspan10, Rab27b, Pafah1b2, Ankrd11, Pfdn2, Ralyl, Cox7a2, Pcyox1, Nle1, Patz1, Evi2b, Dnajc8, Adgrg2, Tubg2, Tuba1b, Zfp366,
Rabgap1l, Csnk1e, UGT1A3, Shoc2, Rpl23, Il18bp, KIAA1598, Plbd1, Ylpm1, Atg16l2, Lime1, Ndst2, Vps54, Heatr1, Exosc2, Wnt11, Zdhhc20, Cacnb1, Trim2, Nxf1, Ddhd1, Rgs7, Cd5, Pcgf6, Vill,
Macc1, Zswim6, Ep400, Apc, N4bp2l1, Rps6ka4, Enox1, Thbs3, Slc22a17, Smurf1, Entpd5, Rrp7a, Snapc1, Hdac3, Fbxl2, Ccdc82, Ctns, Arhgef1, Matn4, Mageb16, Actl6b, Ssh3, Ftsj3, Pde4a, Htr2a,
Erlin1, Ube2v1, Ezh1, Mrm2, Haus1, Reep5, Sh3bp1, Prickle2, Asphd2, Rabepk, Uchl1, Fbp2, Nudt1, Ccdc81, Arl5a, Ndufs6, Nol3, Fbrs, Gpr61, Csnk1g2, Cspg5, C10ORF35, Bin1, Nrp2, Epcam,
Gmfb, Wdr47, Arr3, F2, B3galnt1, Gabra3, Arl6ip1, Ctnnbip1, Adam11, Atl1, Tsen34, Mest, Erbb4, Utp4, Rimbp2, Lmo7, Txndc5, Crtac1, Yipf4, Fuca2, Galns, Arhgdia, Dbnl, Terf1, Carm1,
Lins1, Slit3, Drc3, FAM205A, Imp3, Carhsp1, Mtif2, Clta, Xpo7, Urgcp, Bcl2l2, Tsr2, Scarb2, Avpi1, Myh11, Wdr12, Mycbp2, Jund, KIAA0895, Mtmr6, Akap3, Cog2, Itga10, Aspdh, Pld3,
Klhdc8a, Rexo2, Aplp1, Bend5, Sec61a2, Cdkn2c, Ralbp1, Cdh8, Vsnl1, Gga2, Eid3, Bscl2, Pllp, Ttc3, Kifc1, Rgs11, Tbc1d14, Osgin1, C1ORF54, Myo1c, Fscn2, Rab9, Mns1, Homer2, Unc45a,
Ascc2, Dnajc13, Dnlz, Pla2g6, Fdps, Hook2, Slc25a11, Atg4a, Bhlha15, Hectd2, Nsun2, Nxnl1, Fam98c, Hirip3, Fgl1, Tmem125, Ankrd28, Slc1a1, Fabp3, Nme3, Tor1aip2, Bbs7, Nol12, Angel2, Mybbp1a,
Naca, Kcnv2, Mc4r, Pdia5, Gabrb1, Lancl2, Gng11, Arnt2, Gabrb3, Neto1, Gusb, Trh, Nudc, Klhl21, Hes5, Rgs4, Arpc5, Swi5, Ndn, Aurka, Atxn7l3b, Comt, Rnf180, Fbxo32, Bax

Gene set: Lobule III, molecular layer
